# SREBF1 (sterol regulatory element binding transcription factor 1)

Organism: Homo sapiens
Source: ChEA3 tissue library, hematopoietic
Content: genes co-expressed with the factor in samples of this tissue

Co-expressed genes (300):
KHSRP SCAF1 NACC1 PRRC2A NELFB SF3A2 TRAF7 ERF ZNF598 EEF2 MGAT4B FBXL19 PSMD3 ACTN4 SCRIB MAZ PTBP1 DCAF15 EIF4G1 ATXN2L HDGF HNRNPL RPS2 RBM42 ZNF777
ATAD3A TRIM28 U2AF2 SDF4 ESRRA HMGA1 CCDC106 VARS1 UBE2M SLC1A5 HIRA CLUH DVL1 BAG6 MTA1 PPP6R1 HSF1 SH3GLB2 UBE2S ZNF768 DAZAP1 SENP3 CALM3 CARM1 PCYT2
EIF5A KLF16 LMNB2 HNRNPUL1 TTLL12 GJD3 MTA2 FASN SREBF2 PRPF19 MTSS2 RAVER1 RECQL4 PRR12 UPF1 LONP1 REXO1 AP3D1 BOP1 GANAB NDOR1 SEC61A1 CLPTM1 PKN1 ARHGEF2
ANAPC2 DNM2 NUCB1 LRFN4 SH3BP5L KIFC1 KDM5C GATAD2A CNOT3 ABHD17A FURIN SNAPC2 CHERP H2AX ELK1 SCYL1 CEP131 NEURL4 SSBP4 ARHGDIA PIEZO1 RAC3 CAPN15 PHRF1 YBX1
TELO2 SLC52A2 DGCR2 EIF4H EIF4A1 SLC4A2 SLC7A5 TMEM259 LRP5 RAB35 AKT1 CENPB RALY NUP210 TMEM129 SART1 NSMF SLC39A7 DDX54 ABHD16B CYC1 ZNF865 CCAR2 HNRNPUL2-BSCL2 INPPL1
SLC7A1 RP11-343C2.11 APH1A ZBTB12 RP11-958N24.1 AP2A1 FZR1 NFE2L1 PCNX3 CIC TSC22D4 P4HB ICAM5 DOT1L GNB2 PIM1 EMD YKT6 TGFB1 GSK3A TMUB1 SBNO2 TOMM40 IRAK1 MAF1
CSNK1G2 WDR5 OPLAH ATF4 PPAN-P2RY11 FDXR UBTF USP19 TMEM250 LRRC59 INTS1 ATP1A1 ATP13A1 SLC25A10 POLR2A AP1S1 USP20 SLC2A4RG CDC34 GRINA PGAP6 NOP9 ISOC2 PKD1P1 SND1
SCD PNPLA6 USP5 STK11 PLEKHM2 LDB1 SURF4 PCSK4 CTU1 ILF3 PBX2 AC234582.1 LMNB1 HYOU1 DNAJC5 MAP2K2 AJM1 FSCN1 PPP1R14B ANKRD63 CLCN7 PRELID1 PPP1R9B CDT1 ATP2A2
TMEM102 TLN1 UBALD1 GRK6 FKBP8 ATXN7L3 KLHL17 CBX8 BLTP2 RP11-5A19.5 NCOR2 AC234582.2 LZTS2 JSRP1 CAPN1 RASA3 CBARP UBE2SP2 BTBD2 RPL7A NFKBIL1 ZNF787 TNRC18 ZNF646 TAOK2
RANGAP1 RP11-1212A22.1 RPS2P5 MAP7D1 INO80E KCNH2 IDH2 RCC2 HCFC1 SYMPK DPP7 TPRN PDAP1 RPS9 ATN1 UNC13D POM121 EIF3B LYL1 ISY1-RAB43 PODXL2 ZNF653 SF3A1 CLASRP SRRT
CHTF8 PKMYT1 SESN2 NUTM2A STRN4 ARFGAP1 RTEL1-TNFRSF6B DGKZ CHMP4B PCBP1 MYH9 PFN1 KIFC2 GRIN2D ZC3H3 AC005943.2 RTEL1 PSAT1 PFKL MAST2 GPT RAI1 CTC-281F24.5 CHPF2 AMDHD2
CNOT12 MARK2 HK1 FLNA LAMP1 NRROS PPP1R12C HDLBP HNRNPM AP1B1 PPDPF SERPINH1P1 ADAT3 HMG20B CDKN2C ARVCF MLLT1 RAD23B MCM2 GNB1 MED25 WDTC1 MED16 CHAC1 MRM1
